Organism: Homo sapiens
Source: ChEA3, ARCHS4 co-expression library
Content: the 300 genes whose expression follows the factor's most closely across public RNA-seq samples

Co-expressed genes (300):
NFE2, LYL1, EGFL7, FAM30B, FAM30C, P2RX1, ZFP36L2, PRSS57, LMO2, MACROH2A1, CBFA2T3, BTK, SERPINB1, CAT, FLI1, CD34, TSPAN32, FES, SYK, DOK3, SPINK2, UNC13D, CD37, CD164, FAM117A,
TALDO1, SLC17A9, AMBP, MYB, ASGR2, IGHJ2P, GNA15, RASGRP2, RIN3, FERMT3, RAB37, ICAM3, PARVG, SLC39A3, GATA2, RCSD1, MBOAT7, SELL, NCF4, INKA1, DIPK1B, CD74, LIMD2, HSD17B11, VAMP8,
MGST2, PTPN6, RGS19, LGALS9, PRAM1, IQGAP2, HSH2D, ARHGAP4, HGD, RAC2, UBA7, RAB32, RGS14, PLCB2, MFNG, AIF1, PPP1CA, CYBA, PPM1F, IGHJ1, ERG, GRK2, SPN, SPI1, LYN,
NR1H4, STING1, HOXA9, SIPA1, INPP5D, STAT5A, F2, ARHGDIB, MAPKAPK3, MSRB1, SHKBP1, CLIC1, NRROS, GATA1, PECAM1, AVP, GFI1B, ATP8B4, ANGPT1, YDJC, FAM78A, COMMD7, ARL6IP4, WAS, SLC43A1,
MAPK14, CHST13, PRELID1, MRPL16, TBXAS1, TAGLN2, ATG16L2, FLT3, GPSM3, B3GNT8, SNTB1, STXBP2, ZYX, NPR3, TESC, PYCARD, CFP, GMFG, LAPTM5, NAPRT, ECH1, APOA2, LAT2, SCARF1, SLC35D2,
FMNL1, CNPY3, OAZ1, NMI, HOXA7, MSRB3, PFN1, CD300LF, MPP1, DYTN, ARRB2, ETS2, S1PR4, RNF130, CPPED1, FLOT2, ITGA4, ACAA1, SNRPB, PIK3CG, GAPT, ARPC1B, IRAK3, RAB44, RBP4,
DEF6, PLA2G12B, MRPL11, SRSF9, TM4SF5, COMT, TGFB1, RILP, SPNS3, EMID1, TF, FRAT1, SLC40A1, CERKL, ARHGAP45, PADI4, ZNF532, NADK, MYO1F, PNRC1, CYTL1, WIPF1, R3HDM4, IGHD2-2, LPCAT2,
NFAM1, DOK1, CCS, CALHM6, MPL, GMIP, IRF5, RHOG, RAB8A, EVI2B, HCG27, FKBP1A, ADGRG3, MNDA, SEPTIN6, YWHAE, ATP2A3, CD302, SIGLEC5, NBEAL2, PIM1, RANBP1, YPEL3, MYCT1, TRAPPC6A,
ETFA, SMLR1, DOCK2, DPEP2, NCBP2AS2, CARD8, TXNIP, ACAP1, RALY, VASP, ABTB1, CSK, APOM, TACC3, EAF2, IFITM2, ALOX5, FGR, GNAI2, SLBP, NOP53, TAL1, LST1, FRAT2, ADAM8,
PROK2, GUCY1A1, DYSF, PLBD1, LSP1, ORAI3, STAT5B, LILRA2, TNFRSF10C, VTN, PRKG2, ARHGAP30, CEBPA, RASGRP4, BST1, STK40, RNF220, C1QBP, TEAD1, NPW, BANK1, AHSG, GTSF1, CAMSAP2, RBFOX2,
SERPINA1, CXCR1, SASH3, CEACAM3, CCR3, ICAM2, TMC8, ITIH2, CLEC12A, IDH2, P2RY13, GSTO1, LRRC25, HCLS1, GSDMD, GRK6, TYK2, ABHD14B, JAML, APOC4-APOC2, RPS6KA1, SIRPB2, AGPAT2, HCK, SNAP23,
STX10, ACSM3, LAPTM4B, CYTH4, GCHFR, YIF1A, SGCB, ARRB1, SMAP2, ARHGAP27, TLR8, CREG1, OXER1, CSF3R, NCOA4, SERPINB6, CD33, FPR1, ABCA7, LILRB3, RGL4, LAMTOR1, CCND3, ELF4, GCA

Transcription factor: HHEX (hematopoietically expressed homeobox)
